# GOBP_MULTICELLULAR_ORGANISMAL_MOVEMENT

Organism: Mus musculus
Source: MSigDB 2026.2.Mm, GO biological process

multicellular organismal movement

Members (74):
- Map1a (microtubule-associated protein 1 A)
- Rem1 (rad and gem related GTP binding protein 1)
- Atp8a2 (ATPase, aminophospholipid transporter-like, class I, type 8A, member 2)
- Grcc10 (gene rich cluster, C10 gene)
- Myh7 (myosin, heavy polypeptide 7, cardiac muscle, beta)
- Atp2a1 (ATPase, Ca++ transporting, cardiac muscle, fast twitch 1)
- Chrnd (cholinergic receptor, nicotinic, delta polypeptide)
- Myh14 (myosin, heavy polypeptide 14)
- Vps54 (VPS54 GARP complex subunit)
- Actn3 (actinin alpha 3)
- Car3
- Chrna1 (cholinergic receptor nicotinic alpha 1 subunit)
- Synm (synemin, intermediate filament protein)
- Cav3 (caveolin 3)
- Tshz3 (teashirt zinc finger family member 3)
- Cln8 (CLN8 transmembrane ER and ERGIC protein)
- Tnni3 (troponin I, cardiac 3)
- Gnas (GNAS complex locus)
- Diaph2 (diaphanous related formin 2)
- Ccdc78 (coiled-coil domain containing 78)
- Itpr1 (inositol 1,4,5-trisphosphate receptor 1)
- Rcsd1 (RCSD domain containing 1)
- Col6a1 (collagen, type VI, alpha 1)
- Scn4a (sodium channel, voltage-gated, type IV, alpha)
- Diaph1 (diaphanous related formin 1)
- Slc8a3 (solute carrier family 8 (sodium/calcium exchanger), member 3)
- Dmpk (dystrophia myotonica-protein kinase)
- Mylk2 (myosin, light polypeptide kinase 2, skeletal muscle)
- Nr4a1 (nuclear receptor subfamily 4, group A, member 1)
- Tnnt1 (troponin T1, skeletal, slow)
- Stac3 (SH3 and cysteine rich domain 3)
- Selenon (selenoprotein N)
- Drd3 (dopamine receptor D3)
- Eef2 (eukaryotic translation elongation factor 2)
- Mb (myoglobin)
- Kcnj2 (potassium inwardly-rectifying channel, subfamily J, member 2)
- Chrng (cholinergic receptor, nicotinic, gamma polypeptide)
- Casq1 (calsequestrin 1)
- Tcap (titin-cap)
- Chrnb1 (cholinergic receptor nicotinic beta 1 subunit)
- Strit1 (small transmembrane regulator of ion transport 1)
- Tnnc1 (troponin C, cardiac/slow skeletal)
- Spr (sepiapterin reductase)
- Stac2 (SH3 and cysteine rich domain 2)
- Tnni2 (troponin I, skeletal, fast 2)
- Tnnc2 (troponin C2, fast)
- Gsto1 (glutathione S-transferase omega 1)
- Myh8 (myosin, heavy polypeptide 8, skeletal muscle, perinatal)
- Gigyf2 (GRB10 interacting GYF protein 2)
- Prkd1 (protein kinase D1)
- Jsrp1 (junctional sarcoplasmic reticulum protein 1)
- Tnni1 (troponin I, skeletal, slow 1)
- Crhbp (corticotropin releasing hormone binding protein)
- Stac (src homology three (SH3) and cysteine rich domain)
- Homer1 (homer scaffolding protein 1)
- Vps35 (VPS35 retromer complex component)
- Comp (cartilage oligomeric matrix protein)
- Chrne (cholinergic receptor, nicotinic, epsilon polypeptide)
- Hipk2 (homeodomain interacting protein kinase 2)
- Ddit3 (DNA-damage inducible transcript 3)
- Dmd (dystrophin, muscular dystrophy)
- Hsp90aa1 (heat shock protein 90, alpha (cytosolic), class A member 1)
- Nppc (natriuretic peptide type C)
- Cacna1a (calcium channel, voltage-dependent, P/Q type, alpha 1A subunit)
- Adrb2 (adrenergic receptor, beta 2)
- Gaa (glucosidase, alpha, acid)
- Ascl1 (achaete-scute family bHLH transcription factor 1)
- Kbtbd13 (kelch repeat and BTB (POZ) domain containing 13)
- Gstm7 (glutathione S-transferase, mu 7)
- Adgrd1 (adhesion G protein-coupled receptor D1)
- Mtor (mechanistic target of rapamycin kinase)
- Myh3 (myosin, heavy polypeptide 3, skeletal muscle, embryonic)
- Vti1a (vesicle transport through interaction with t-SNAREs 1A)
- Tnnt3 (troponin T3, skeletal, fast)

Exact source: GO:0050879
